Organism: Homo sapiens
Source: Enrichr library Rare Diseases GeneRIF Gene Lists
Set type: genes associated with a disease
Resource: https://www.ncbi.nlm.nih.gov/gene/about-generif

Genes (93):
ADNP, AKT1, ANKRD31, APOE, AREG, ARX, ATM, ATRX, BDNF, BLOC1S6, CDK5, CDKL3, CDKL4, CDKL5, CHRNA5, CHRNA7, CREB1, CTCF, DLX5, DLX6, DTNBP1, EGR2, FMR1, FOXG1, FXYD1,
GABBR2, GABRB3, GHRL, GLUD1, GRID1, GRM5, GRPR, HDAC3, HDAC8, HIPK2, HTT, ID1, ID2, ID3, ID4, IGF1, IGF1R, IQSEC2, JMJD1C, KCNA2, KPNA3, KPNA4, L1CAM, LEP, MBD1,
MBD5, MBD6, MECP2, MEF2C, MFSD8, MIR15A, MTOR, MYCN, NFE2L2, NIPBL, NTNG1, NTRK2, PCDH19, PIK3CA, PRPF40A, PTDSS1, PTPN4, RAI1, RCOR1, RTL1, RYR2, SCARB1, SCN2A, SETDB1, SHANK3,
SLC12A2, SLC12A5, SLC25A4, SMC1A, ST3GAL5, STXBP1, TBL1X, TBL1XR1, TCF4, TET1, TGFB1, THRA, TRPC6, TUBA1B, UBE3A, WDR45, YY1, ZBTB33

Gene list: Rett syndrome
